GO term: glycolipid transfer activity
Species: Candida tropicalis MYA-3404
Database: Gene Ontology annotations
Description: Removes a glycolipid from a membrane or a monolayer lipid particle, transports it through the aqueous phase while protected in a hydrophobic pocket, and brings it to an acceptor membrane or lipid particle. A glycolipid is a compound usually containing 1-4 linked monosaccharide residues joined by a glycosyl linkage to a lipid.
Identifier: GO:0017089
Synonyms: glycolipid carrier activity
Parent terms: is a lipid transfer activity
Aspect: molecular function
Evidence codes: IEA electronic annotation

Genes annotated directly (1):
- HET1 (Het1p): enables, IEA
